negative regulation of NK T cell activation
Mus musculus, Gene Ontology annotations

Any process that stops, prevents, or reduces the frequency, rate or extent of natural killer T cell activation.

Identifier: GO:0051134
Synonyms: down regulation of NK T cell activation; down-regulation of NK T cell activation; downregulation of NK T cell activation; negative regulation of natural killer T cell activation; negative regulation of natural T cell activation; negative regulation of NK T lymphocyte activation
Parent terms: is a negative regulation of alpha-beta T cell activation; is a regulation of NK T cell activation
Regulates: negatively regulates NK T cell activation
Child terms with annotated genes: negative regulation of NK T cell proliferation (1)
Aspect: biological process
Evidence codes: ISO sequence orthology

Genes annotated directly (2):
- Lgals3 (lectin, galactose binding, soluble 3): involved in, ISO
- Cd300a (CD300A molecule): involved in, ISO

Further genes annotated to more specific terms (1):
Zbtb7b
